Organism: Homo sapiens
Source: ChEA3 tissue library, heart
Content: genes co-expressed with the factor in samples of this tissue

Co-expressed genes (300):
ADORA2A, SLC2A4RG, LRFN4, GATA1, HBM, CYGB, GP1BB, MT3, ARHGAP33, SCT, EGFL7, MRPL23, ABHD17A, RAMP2, SSBP4, C1QTNF5, RASIP1, EVA1B, HBQ1, FAM89B, HSPBP1, LYL1, EXOC3L1, HSF1, PHOSPHO1,
RRAD, NOTCH1, ALAS2, CRIP1, MCRIP1, GP9, PLXND1, PCDHGC3, C8orf82, ARAP3, ZFP36L2, PNCK, LRP3, ECI1, ST6GALNAC4, CIAO3, TRIR, MZT2B, MBD3, CDC42EP5, PPP1R16A, PKN1, TCF21, BRF1, CAVIN3,
REX1BD, TEDC1, ARHGAP4, JUN, ANTKMT, PHC2, ACAP3, VPS28, SCGB3A1, PAXX, PRKAR1B, NT5M, PPP1R37, MIB2, RABEP2, JUND, PSMB10, SSNA1, COMTD1, METRNL, TSPAN9, TYK2, RARA, C1QL1, HES4,
TGFB1I1, RASSF1, MXD3, ZNF358, CLEC2L, SLC66A2, SPON2, ENKD1, CDKN2D, NOTCH3, CTDSP1, OXER1, MAP2K2, ATP5F1D, HAAO, TP53I13, CHLSN, UCK1, FASTK, DYNC2I2, PTPA, FUZ, SORBS3, CCDC85B, HIGD2A,
DLL4, EFNB1, DNAJC4, INKA1, SH2D3C, SH2B1, RANBP3, PIN1, AC012314.1, AC012314.2, AC012314.3, AC012314.4, AC012314.5, AC012314.6, PPP2R3B, RASD2, SGTA, IL17RC, GSDMD, ZFP57, AIP, GUK1, SAP25, INAFM1, FBRSL1,
LRSAM1, VEGFB, HSPB1, GTPBP6, HMG20B, LIMS2, CEND1, TSR3, IER5L, STX10, B3GNT8, URM1, ADGRA2, PHF19, INPP5E, SHC2, HRAS, C1QTNF2, C16orf86, B4GALNT3, METTL26, TFEB, FAM43A, TIGD5, SHARPIN,
SCAND1, OSBPL5, DGCR6L, TRPM4, MUS81, KANK3, SLC39A13, SLC25A10, RHBDL1, GIT1, TPGS1, SNTA1, SGSM3, MAMDC4, NECAB3, GPSM1, HBA1, FAM3A, CBX4, INTS15, PALM, PMEPA1, WTIP, HEXD, ARHGEF1,
GNA11, HSPB2, TMC6, DDAH2, ZBTB17, MZT2A, LEMD2, MAPK11, IER2, SLX9, TBC1D10B, TIPE1, RHOT2, TRAPPC12, POLE4, CYBA, BTBD6, SELENOO, SRF, ZNHIT1, ARHGEF17, TPRN, RPIA, NELFB, RUVBL2,
CHMP1A, ANKRD13B, SPSB3, NPR1, NDUFAF3, ZNF787, CIC, DPM3, CTBP1, BLVRB, GAMT, BAD, SLC27A3, MRPL12, LKAAEAR1, MRTFA, INTS11, ST3GAL4, BCL7C, DNPH1, GRK5, POTEM, IL11RA, NME3, INF2,
SCRIB, RNASEH2C, SMTN, CENPB, ALKBH7, RNH1, SCARF1, KLC4, RGS12, ZFTRAF1, PWWP2B, TECPR1, ZNF276, TNN, HCFC1R1, TELO2, NPEPL1, CORO6, A4GALT, SIVA1, UQCC3, RASGRP2, SYDE1, TLE2, UCKL1,
DTX3, PACS2, RNF208, HBZ, ASPG, UBALD1, TRAPPC5, DNAL4, ANKRD54, DOK7, PAQR4, RPP25L, IRF2BP1, REM1, MOSPD3, ENGASE, NT5C, PHETA1, CD40, FAAP100, TULP1, ESAM, YJU2B, ZNF768, CARD10,
CASKIN2, TRPT1, SIRT6, ATG4D, DENND2A, SOX18, LYSMD4, KCNH3, FMC1, CUEDC1, MRPL41, TSPO2, USF2, RGS3, FITM1, MAN2C1, ARRDC1, TSSC4, ACKR3, VPS9D1, POLR2J, IL17RE, HBA2, ENG, ARHGAP23

Transcription factor: HIC1 (HIC ZBTB transcriptional repressor 1)
